phosphate-containing compound metabolic process
Homo sapiens, Harmonizome dataset GO Biological Process Annotations 2015

The chemical reactions and pathways involving the phosphate group, the anion or salt of any phosphoric acid. (Gene Ontology, GO_0006796)

Link: http://amigo.geneontology.org/amigo/term/GO:0006796
Set type: biological process

Genes (1683):
ADK, MAPK9, NMRK1, PAICS, JAK1, EPHB3, PHPT1, SRPK1, VRK3, RPRD1B, GMPR2, CCNT1, ENTPD4, ERBB3, PPM1L, LPCAT2, EPHA2, AK3, PTK2, SGPP2, PPP4C, ACYP2, PPP2R1A, SERINC1, PDE8B,
OC90, IGFBP3, PLA2G15, PRTFDC1, EPHB4, PRKCA, HEXB, ACP3, NAPEPLD, NSF, TLR4, PTPMT1, TRPM6, MUSK, PAK3, MDH2, KALRN, NEK7, PLA2G4A, DAPK2, LPL, ULK1, OGA, AMHR2, MAST3,
PIP4K2B, ACP1, PIGP, TPTE2, CDKN1A, PIGC, LPCAT3, SGPP1, DUSP21, ENPP3, DUSP2, GPS1, PIK3R5, PTPRK, PDGFRA, STK32A, NANP, BCR, PLPPR2, MINPP1, MBOAT7, PPP3CA, PPM1G, NMNAT1, PGAP2,
PLA2G3, CASK, ADA, PINK1, STAT5A, FGF8, DCLK3, UBC, PTPN1, GPAT4, PDE5A, CTDSPL2, SLC35B2, DGKD, NT5DC1, PDK1, CPS1, FNIP2, GUCY1A2, CSNK1G2, PTPRM, DUT, DPYD, PTP4A1, PTPRR,
STOML2, LRRK1, DHFR, GNPTG, EYA3, DLGAP5, RPRD1A, SLC44A1, PTK6, ILKAP, CALCRL, PLCG2, MSH2, PGAP3, PRKAA1, PTPRF, GFPT1, MAPK4, TRPM7, PI4KA, ALDH18A1, NAXD, TOLLIP, PRPS2, PNPLA6,
PRPS1L1, PLAAT3, TLR9, EGFR, GCH1, AAK1, SMPD1, NTRK2, PPM1K, DTYMK, IP6K3, CHPT1, MAPK6, DUSP6, ATP5F1D, DOK4, PTPRC, NT5C3A, PLB1, MBD4, DMAC2L, ACVR1, SEPHS1, GGPS1, PRPS1,
ATP6V1B1, PDE11A, TXK, RHO, CHAT, APTX, PPCS, DUSP1, PIK3CG, CKB, DHFR2, PRKACB, PTPN7, SHC1, MAP3K9, TEK, MBOAT2, PIP4K2A, CASS4, PTPRT, PNPLA2, ATP6V1A, HCK, NPHS1, SLC25A25,
SULT1C4, PRKCI, DPM2, PIGF, SLC35D1, KCNAB2, NEK3, PLBD1, ACP7, FLT4, PHKB, NUDT3, GNPAT, MOCS2, STRADB, MKNK2, NUDT9, PLPPR4, FGF10, CAMK2A, GSK3A, PPP1R3D, ATP5PB, ATP2B2, IKBKB,
WHR1, CAMK4, PTPN18, ATP1A1, MARK2, MAGI3, TBCK, PRKAG2, CTDNEP1, NEK1, LIMK1, CAT, NFS1, ITPKC, MTMR3, BTRC, PCYT2, PLAA, MARK3, G6PC3, PHKA2, MBOAT1, TRRAP, PPP4R3A, RP2,
PRLR, WNK2, ADCY2, PCYT1B, DCAKD, CDKL2, CMPK1, ACSL6, ERN1, HINT1, ACACB, PPM1H, STK17B, GTF2H3, FGR, PDE3B, CMPK2, DUSP3, TBK1, MAP4K5, CERT1, GUCY1A1, ERBB4, FASTKD2, PGAM1,
PRKCG, ERBB2, JAK2, POU4F2, AGPAT4, PTGER4, UGGT2, MAP4K4, TSSK1B, ENTPD2, PNPLA8, PPP2CA, MAP3K7, UQCRC1, RORA, STK33, CTDSP1, ALDOC, DGKA, MAP3K12, EIF2A, UHMK1, MMD, FMO1, PGK2,
PRDX6, ATF1, CNTLN, EGF, KCNH1, ARF1, PAPSS1, AKT2, SLK, DERA, TEC, AK1, CHKB, GK5, PPIP5K1, PPIP5K2, BPNT2, MOS, DDR2, G6PD, LIF, PLA2G2E, CDC7, PRKCD, PNKP,
PTAFR, RPS6KC1, GPS2, PIP5K1A, PIK3C2G, NAPRT, MYLK4, CCL11, CGAS, PIK3CD, TTBK2, AQP1, IL24, HIBADH, CKMT2, PPP1CA, PPM1N, HMGXB3, HMGA2, CYB5R4, TRIB2, PPP2R5D, CRKL, LMTK2, ATP5PO,
PTPRE, MAP3K20, ACVR1C, SMUG1, PANK3, SCYL1, CDK9, PKM, PIGZ, STK25, CSNK2A1, SULT4A1, AK8, PRDX4, STYXL1, CPNE3, KSR2, NIF3L1, CDK10, OGDH, MGAT1, GNPNAT1, HASPIN, CCM2, HIPK3,
ARAF, UCK1, SERINC4, NUDT5, NRBP2, NME3, NUDT16, DYRK3, UBA52, ADCK1, AK6, LYST, RARA, DNPH1, NOL9, CHCHD10, AKT3, PRKD2, PTPN22, IKBKE, CDK11A, FASTKD3, PPP5C, PLPP1, ATP6V0A4,
BMP2K, RSRC1, CSNK2A2, MAP3K2, GPHN, PTHLH, AK2, MT-ATP6, ATP5MC3, PKD1, DMPK, DUSP29, AGPAT2, DCLK1, RORC, DPM3, PTPDC1, TRIM27, INPP4B, LPIN3, NRAS, DLG3, PLCE1, MAP3K5, PLD2,
RASGRP3, P2RX7, PRPSAP2, INPP4A, ENPP1, SLC17A2, USP15, EYA1, CDK6, MAP2K5, PTPRG, ARF3, ZAP70, TP53I3, SACM1L, PIP5K1B, MAP4K3, MYLK, UPP1, GMFG, PYURF, CREB1, PTH, CDC42EP5, CSNK1G3,
AGK, PRKCZ, PPP2R2A, PLK5, RAMP2, SURF1, TNK1, SERAC1, APRT, FITM1, GALK1, SBK3, LDHB, MCCC2, PISD, CDK12, IL18, ALDOA, TRIO, COASY, PTPN21, PRKCB, SHANK3, PPP1CC, MTHFD1,
FDFT1, PLCG1, PLPP3, PLA2G4C, TDG, PTP4A2, RIOK1, STK35, MAP3K19, GPD1L, IL15, PIGL, THTPA, GPAM, FASTK, NEK4, SMPDL3A, PLD6, ABL2, UCKL1, FBP1, MAP2K3, SYNJ1, PHLPP2, UCK2,
GDF7, INSR, MST1R, PANK1, HSF1, JAK3, NCK1, BMP10, MEN1, CDKL5, PLA2G10, AKAP13, CLN3, GLYCTK, NPR1, PIK3R4, ALDH5A1, GPD1, STKLD1, GDF6, EPHA3, MDH1, NME5, SGMS1, FDPS,
ITK, EPGN, BRAP, IDNK, PUDP, HTR2B, TRIM28, CCNK, PTPN3, DGKI, PFKFB1, INPP5K, PPP1CB, LRRK2, PPM1B, PCSK9, ALPL, NUDT10, PTDSS2, PPP4R3B, MCEE, PPP2CB, SCYL2, GK2, ADCY4,
MAPK11, SCG2, ABHD12, PDIK1L, ULK3, CDK17, TOP1, STK26, UAP1, DBI, DLG1, SRC, PDGFB, MET, CERK, PIK3R3, NMRK2, PAPSS2, PRKACG, PDE7B, BRAF, EPHB2, PDE8A, CTTNBP2NL, PBK,
NEK10, SBF2, WEE1, PLPP4, CAMKV, MPG, PLA2G4F, N4BP2, PTDSS1, BLK, HIPK1, CLN8, ATP6V1B2, PIK3R1, CLK4, PPARD, TNKS, ATP5F1A, CERKL, TSSK3, SLC17A4, PRAG1, UBLCP1, NMNAT3, PRKAG3,
ADPGK, FLT1, DUSP13B, PITPNB, MAPK13, DCLK2, PLD1, DUSP7, ITGAV, LPCAT1, SCYL3, ADSS1, EYA4, AURKB, TAF1, MAP3K4, SGK1, HADHB, TYMS, UBASH3B, GPX1, BMPR1B, PDE4A, PLA2G1B, DYRK1B,
MYC, BCL2, MAP3K21, FADS1, STAT4, GRK3, TCIRG1, PGD, CTSG, UCN2, SRD5A3, PTPN23, CDK2, MTMR7, STK24, DUSP4, PIK3CA, ADORA2A, GPI, ISYNA1, STK3, ATIC, INPP5F, EPHB6, TIE1,
PDGFRB, SLC27A1, PTPRO, TLR7, SRPK3, TKT, RIOK3, CDK15, MAK, CCL8, GPLD1, UQCRH, F2R, EIF2AK3, MYO3A, RPS6KA6, KIT, RPS6KA1, NPRL2, CDK14, ATR, RFK, ADM, LPCAT4, MPP2,
PHKG1, DUSP14, CACNB4, PSKH2, SHPK, XYLB, PIGO, CDK16, RPS6KA4, DUSP28, ARHGEF6, TAOK3, DLG4, CDIPT, DUSP12, PFKFB4, MAP3K11, RNASEL, EIF2AK1, FLAD1, FAR1, PTPN2, PDE6A, ADCY6, AK5,
ADAM10, PHOSPHO1, PRKACA, ATP5F1B, FIGNL1, PTPRA, MTMR6, NT5C2, CDK20, NPPB, HK3, ASPDH, PNLIPRP2, SMARCAD1, ALDOB, CWH43, CDK1, DCTD, ERN2, PRPSAP1, CDKN3, PTGIS, SRPK2, SERINC5, MYLK2,
ALOX15, PPEF1, MAST2, KARS1, LATS1, PIGW, LPIN2, NOD1, ALPK2, ULK2, PIGN, ME1, PIK3R6, DCK, NUDT1, ATP5ME, CLSPN, STRADA, TGFBR3, PLA2G5, MAST1, UBB, ACP2, CEP43, DUSP19,
PPP1R12A, ADSS2, PLPP5, CAMK2G, EFEMP1, IRAK3, PAFAH1B1, GPX4, PGM2, TESK2, PDK4, AK9, CILK1, AGPAT5, PMM2, FASTKD5, MVD, PLCH1, RHBDD3, HIPK2, MDP1, SH2D3A, NRK, HMGCR, PIK3R2,
SMAD5, PTK7, PLPPR3, TGFB2, PRKCQ, ADCY10, ACACA, CDK5R1, RPS6KB2, PPM1M, COQ8B, PRKD1, NADSYN1, GUCY1B1, FAM20B, CAD, ABHD5, NT5DC2, ADCY8, SMG1, MPP1, GARS1, DCAF1, GMPPA, RIPK1,
AMPD1, ROR2, MTMR10, CLK3, GUCY2D, FBXW11, PGK1, MOCS1, UQCRC2, PFAS, SOX9, NEK11, PIK3C2A, PI4KB, PIGB, OCRL, PPA2, DOLPP1, SSH1, CSNK2B, DDR1, MARK1, NT5E, TP53RK, DRD2,
FMO2, THEM5, SULT1E1, SBK1, TAMM41, IGF1R, ALPG, TPI1, CDS1, CHUK, PDE3A, MAP3K15, G6PC1, ELP1, DYRK4, TBPL1, ACLY, GALK2, STK38L, TNF, SMPD3, PTPN5, PPP6C, CDC42BPA, NADK,
SMPD2, EYA2, CAMKK1, UGDH, MT-CO1, CTPS2, SNCA, VRK1, GFPT2, PLA2G2D, UGGT1, PDE4B, PPP3CC, PRKAB1, PTPN14, BRSK2, PTPRZ1, ELK1, PIGG, ANKK1, AURKC, ADCK5, BTK, GRK4, ETNK1,
PLA2G4E, NUDT11, ASPG, WEE2, PLAAT4, DCXR, TNS2, IRAK2, CPPED1, TKFC, MAPK12, TEX14, CDC25B, PRKDC, UQCRB, DGAT2, FGGY, PGM2L1, NDUFA10, NME4, ATP5MG, REXO2, RRM1, SBF1, HUS1,
AGPAT1, ENTPD1, PIM1, DUSP23, RICTOR, FLT3, STAT3, MTMR8, CAB39, KCNH2, DGKH, STK36, GALT, MERTK, GDA, CETP, CIITA, MED1, ATP5F1C, FGF23, MKNK1, OXSR1, PNCK, CDKL3, PKN1,
PICK1, RPIA, PPAT, MYO3B, SPHK1, ATP23, SPTLC1, GMDS, DAPK3, MVK, GAK, MARK4, NME1, TIMM50, UGP2, CFL1, NT5DC4, CDC42BPB, SLC35A3, MTMR1, ATP5MC1, VPS9D1, CHKA, CSNK1A1, LGALS13,
SLC25A13, PGS1, FGF2, TGFB1, PLK1, UNG, DHDDS, MAP3K6, ACP6, AVP, IRAK1, CTDP1, MT-ATP8, NUAK1, MTMR14, PRKRA, HKDC1, PCK2, NAMPT, PGP, DYRK1A, DGKE, ITPKB, PRKAB2, TAB2,
MTMR12, NEXN, STK11, MATK, TPK1, ALPK1, PI4K2B, GART, PIGX, HK2, PDE6B, GPAT3, PYGL, PPM1D, ERCC3, STYXL2, ENTPD8, ADCY9, NTRK1, TNFSF11, SLC44A2, DGKG, NTRK3, GDF2, MECP2,
POMK, TTK, TNK2, NTHL1, FCSK, TK2, CRLS1, IMPA2, NME7, PLCB2, TYRO3, KMO, INPP5B, LIPE, SLC20A1, RPS27A, SPTLC2, COQ8A, BRD4, DPAGT1, DAPK1, PDE7A, PPP4R1, MELK, GMPR,
SMPD4, MYLK3, SELENOI, SLC44A4, FYN, NEK8, ETNK2, INS, PIP5K1C, MAP2K4, NPR2, SLC26A1, DUSP11, OGG1, CNP, PAK6, BMP4, EPHA5, UMPS, STK31, LHPP, BPGM, MAPK14, PLD3, MAP3K13,
AFMID, MASTL, PDPK1, MTMR11, RPS6KA2, BIRC5, STK32B, DGKK, ERC1, IL1B, ENPP7, BIRC6, OXTR, ENTPD5, MAP3K14, FAM20C, PANK4, SMAD2, MAP2K7, DGKQ, SYK, KCNH5, MOB1B, PTPN20, PEAK1,
ABHD3, CDKL4, DPM1, GLYR1, SMAD7, EPHA6, NT5C1A, CSNK2A3, MAPKAPK2, PLCH2, CDC25A, GRK5, PLA2G6, NUDT4, GMFB, LEP, PPM1E, PITPNM3, CAMK2B, PLK4, TAFAZZIN, PLK2, IMPDH2, CAMKK2, ALPP,
PIK3CB, ALK, PSTK, BPNT1, NADK2, PAK2, PTPRN2, GAS6, MEX3B, PPM1F, RET, PLA2G4D, PPP3R1, CDK13, CDK19, PPM1J, PLA2G2A, MAP3K3, RIPK3, PTPRD, LPGAT1, EPHA1, IRAK4, TK1, PLCZ1,
WNT11, TIGAR, PDE10A, PPTC7, TSSK2, PGAM2, DUSP16, RBKS, CSNK1G1, ACVR2B, PKMYT1, PIP5KL1, SMAD9, ITPK1, MUTYH, OOEP, IQGAP3, DHODH, ALPI, FOS, MAP4K1, PTPRS, QPRT, YWHAB, CCL2,
PEMT, GUCY2F, NT5C3B, DGKZ, DUSP22, HPRT1, VRK2, INPP5A, PDE2A, CCL3, CDK4, HADHA, MAPK7, CTBP1, H6PD, RUNX3, CD81, RAPGEF2, ULK4, SERINC3, ATM, BMP2, ADCY7, FASTKD4, PTK2B,
FGFR4, APOA5, EPHA7, GK, DOK5, ROCK1, YES1, GTF2H1, TAOK2, CYCS, SIK2, TGDS, TLR3, LCLAT1, STK10, ATP6V0A2, MINK1, SSH2, CAV1, BRSK1, STYK1, TAB3, PRKX, MORC3, TESK1,
FYB1, PHLPP1, PRKAR1B, PDP2, SLC26A2, CHEK2, MNAT1, EIF2S1, GMPS, CAMK1, PGAM5, MTOR, INPPL1, LDHC, PDE4D, TRIM24, PTEN, IDH1, ST3GAL1, TPTE, STK17A, PIGM, AKT1, SLC44A5, PIGY,
GPCPD1, INPP5J, PLVAP, PLCB4, SGK2, SERINC2, GRM5, CDC42BPG, HTR2C, LPIN1, FES, EPHA8, MAP3K8, STK32C, IMPA1, GRK1, MAPK8IP1, XDH, HCST, PHKA1, LYN, PTPN9, FGFR1, TSSK6, PTPRB,
HK1, PXN, MAST4, MTMR2, CAMK1D, PFKM, DCX, UXS1, PSKH1, AMPD2, PNPO, ADRA2B, DGKB, ILF3, CCL5, ITPA, SSU72, PIKFYVE, FN3KRP, IFNL4, ADCYAP1, SH3YL1, DSTYK, PIM2, ABL1,
ACOT7, FRK, PLA2G12A, SEPHS2, ATP5MC2, FGFR2, ACYP1, PAK1, ITPKA, CDC14B, UPP2, MOCS3, BMPR2, CIT, SULT1C2, ATP5MGL, PLK3, RPS6KA3, SQSTM1, B4GALNT2, SH2D3C, PFKL, TAB1, PON3, GATA6,
NME8, ATP7A, CDC14A, NRBP1, KHK, PLPP2, PRKCH, SULT1A1, PIK3C2B, MAPK8, DUSP15, MT3, CLP1, MAPK3, MAPDA, GFUS, NMNAT2, TLK1, ERG, APOA1, ROCK2, PI4K2A, PSPH, FITM2, CLK2,
PTP4A3, FBP2, PFKP, MAPKAPK5, PPEF2, CDK11B, DUSP18, TYMP, ACP4, PIM3, PRKD3, PTPRJ, TAF1L, UPRT, EPHB1, GRK7, NME9, FXN, NRTN, MPPE1, NPPA, NUDT18, MPI, ROS1, OSM,
CTNS, PHKG2, FUT8, CKM, MLKL, IPMK, CDK3, DYRK2, PPP1R3C, PXYLP1, CCNB1, FER, CCND1, SDHAF2, NKX2-1, SMAD1, SULT1A2, FIG4, HUNK, ADCY1, RPS6KB1, SPHK2, ANGPTL3, MAPK8IP2, IL12RB1,
PON1, ROR1, CDK7, EIF2AK2, PMVK, PNP, EXTL2, PGLS, GUCA2B, TRIB1, KDR, MMD2, NEK2, PANK2, RIPK2, ATP5PF, HAAO, CRY1, STK39, TAOK1, TALDO1, MLYCD, NIPSNAP2, PPM1A, PIGH,
STK4, CDS2, NAGK, NEK5, FASTKD1, AURKA, IDI1, ABI1, LMTK1, BMX, TEFM, GPAT2, LIPG, CDK8, SETX, CDK5, DUSP5, GCK, RAF1, BAD, AK7, LATS2, ILK, PAK5, PIP4K2C,
CSF1R, PTPRN, CTPS1, INPP5D, TNIK, PLA2G2F, PML, PMM1, TLK2, ACVR2A, PTPN12, DUSP8, SMPDL3B, MAML1, BUB1, ALPK3, KRAS, STK38, KCNH8, GRK6, KSR1, DLG2, NOD2, PASK, GRK2,
ATP5MF, TTBK1, PFKFB3, LMTK3, AGPAT3, ATP5PD, EPHA4, DAB2IP, PLEK, PDP1, LRGUK, DGUOK, PIK3C3, SULT1B1, PDE1B, CAMK2D, PTGS2, TJP2, DAPP1, CTSH, CROT, PLD4, RPE, AXL, RPS6KA5,
MAP2K1, INSRR, WNK4, GPD2, TNFRSF19, DOLK, CLK1, SGMS2, PTPN13, NUDT12, NEK6, NOX1, GHR, PLA1A, CTDSPL, RB1CC1, MPP3, RPEL1, PDE1A, SLC35B3, PXK, PLCD1, DUSP10, APP, DGAT1,
ATF2, STYX, CTDSP2, RELN, IP6K1, LIPC, SSH3, SRMS, NRG1, TRIB3, CSK, TSSK4, IDH3B, TAAR1, IL12RB2, NDUFS1, PPP3CB, GNE, PDXK, MTMR9, PKLR, ADCY3, TLR2, LIMD1, PRP4K,
BAZ1B, THNSL2, ATP6V0A1, NLK, CSNK1D, PTPN6, PGM3, HIPK4, TGFBR1, ATP5F1E, PCYT1A, CHEK1, MAP2K6, PRKAA2, MAP3K1, GNPTAB, IKBKG, MAPK10, CSNK1A1L, PTPN4, AGT, SIK3, PIGQ, RBM4, CSGALNACT1,
STK40, PTPN11, PDK3, STK16, MAPKAPK3, ABI2, RRM2, FN3K, BCKDK, GTF2H4, ACVR1B, GUCY2C, NME6, MAP3K10, MEF2A, PTPRU, NIM1K, ENPP2, NPTN, ACVRL1, ADSL, WNK1, LIMK2, RIOK2, G6PC2,
DUSP26, PDE4C, WNT5A, CCNH, MAP2K2, IDI2, IMPDH1, TRAF6, CARD11, MOCOS, TGFBR2, FGF13, MAPK15, CDKL1, NT5DC3, SBK2, EPO, RPAP2, KCNH3, ADCK2, MTM1, SNRK, PPP1R3B, NTPCR, IPPK,
LCAT, DNAJC6, CDK18, FGFR3, MTMR4, CAMK1G, LTK, FABP5, SYNJ2, SPEG, PRKAG1, BUB1B, MYOD1, PRKG1, PIGV, MAP4K2, PIGA, NF1, RNGTT, KCNH4, PIGU, SLC44A3, NUDT7, VAC14, PKN2,
TTN, PLCD4, HRAS, CDC25C, PFKFB2, MGLL, KYNU, BMPR1A, EIF2AK4, NDST1, NPPC, SPTBN1, CEPT1, PLSCR1, PPA1, FHIT, OBSCN, SAMD8, INPP1, NT5M, ADCY5, WNK3, PNPLA3, MEF2C, MAPK1,
PDXP, RYK, PLCB3, EPHA10, APOA2, PPCDC, ERCC2, INPP5E, PAK4, ENOPH1, SULT2B1, PDK2, PKN3, SULT2A1, AMPD3, MOK, SAMHD1, ENTPD3, IL21, DUSP9, TYK2, LCK, GSK3B, PRKCE, NUDT15,
CCR5, ADORA2B, NEK9, MTHFD2L, PPP2R3A, PLCD3, HYKK, PLCB1, CRYAB, RRM2B, AJUBA, NT5C, CCNE1, NUAK2, DCTPP1, ACHE, PGAM4, GUK1, IL31RA, PRKG2, RPS6KL1, NAXE, ADM2, PKDCC, RNASEH2B,
EPHX2, PHOSPHO2, GMPPB, JUN, ACP5, ABI3, IP6K2, CRIPTO
